Organism: Homo sapiens
Source: miEAA, miRWalk GO mature

microRNAs (3):
hsa-miR-106a-5p hsa-miR-320a-3p hsa-miR-26b-5p

microRNA set: GO0042536 negative regulation of tumor necrosis factor biosynthetic process
